# response to oxygen-containing compound

Organism: Homo sapiens
Source: Harmonizome dataset GO Biological Process Annotations 2015
Set type: biological process

Any process that results in a change in state or activity of a cell or an organism (in terms of movement, secretion, enzyme production, gene expression, etc.) as a result of an oxygen-containing compound stimulus. (Gene Ontology, GO_1901700)

Genes (1065):
AREG PAX2 PRKACG RMI1 ILDR2 ICAM1 COL1A2 RAPGEF3 MGMT TCF3 NR1D1 RAP1A NLRP1 CASP8 TLR5 RRAGA HLCS GALP CACYBP ALPL STK26 MGST1 IRF8 DRD3 PCSK9
NOX4 UBE2B CASP1 CNGA3 PRDX6 KCNJ11 ACSL1 CCR7 PRDX1 CCL2 DNAAF2 BTK APOD LCK EPHA3 SERPINE1 CA3 SLC25A36 CD40 MAP3K5 CEBPB ANXA1 JUNB SESN3 S100A9
MLC1 APOM GIPR HTR1B IFNG CXCL6 DAB2IP PLSCR4 TXNIP COL1A1 GJB6 ACVR1C CAT ADCY3 AQP4 INPP5K CREB1 THBD AQP3 ZNF16 KAT5 UCN UCP2 IGFBP7 EDN1
MC4R LYN CDK1 LILRB1 NANOG WNT5B ADCY5 AVPR2 STAT3 ACSL6 TXN2 LRP5 P2RX7 ERN1 KLF9 KLF4 CXCL1 NEURL1 AARS1 BDKRB1 PAK1 TWF2 SERPINF1 BRAF CAV1
P2RX4 S100A7 GPR173 PRKAR2B KDM6B QDPR PLEKHA1 APOE TBC1D4 LCN2 PRDX3 SLC38A9 EDNRB AGAP3 NPPA TEK CACTIN WFDC1 TRAF6 PPP2CB AKT1 DUOX2 EGFR SDC1 UTS2
PDPK1 CRHR2 TRIM25 IRAK3 REN OXT STAR NLRP3 NPPC OTC ACOD1 STAT6 MYOD1 IL1RN UCP3 TNIP2 TRIB1 GAL RAB13 PPBP HTR6 SPIDR ADH6 DNMT1 LPIN1
AKAP9 ROMO1 WT1 IL18BP TMEM161A SLC9A1 LEP ETS1 NDUFA13 SPHK1 SOD1 SHPK CYP11A1 SLIT3 GOT1 CRYGD MEF2C ABCC2 CARM1 LY96 LAMTOR2 PELI1 MTOR TIMP4 RIPK2
ADCY6 LOXL1 SRD5A2 PKLR GJD3 BMP6 FGF10 GSN RELA CTNNB1 NTRK3 FMO1 TRPV1 PDK3 WNT5A IRS2 CYP7A1 CYP1B1 MYDGF PTPRK CYP17A1 PRKCI IGF2R PIK3R2 FKBP1B
CARD9 PDK2 CPT1A BDNF TBX1 ITPR2 NPFFR1 STAT1 UBR2 RYR3 HCN1 GFI1 DGKQ SCGB1A1 CAPN2 TMBIM6 RET OGG1 ACTR3 JAG1 BLM FZD10 ERCC6 CCS MYO5A
WNT1 FGFR4 GATA4 INSR MEST SOCS1 IRS1 TSPO PPARD CAMP ADD1 XRCC5 APEX1 DPEP1 GJA1 SMPD1 SLC10A3 GSK3A SLC6A4 ATP1A2 GBP2 S100A14 SGMS1 IGF1R PALM3
MLXIPL IL12B PLA2G1B KLF3 BRINP1 HCRTR1 PDE3B PDGFC SSTR5 MRC1 SLC25A33 ADCYAP1R1 TIE1 FOS PSPH BIRC2 SLC34A2 APOB TH IL10RA PDK4 LRP6 DUOX1 SLIT2 STC2
MMP15 SCAP SMO GNG11 HMGCL GSR KRT8 PFKL CYP2E1 CDH1 KCNC2 RBP4 RAPGEF1 ALDH3A1 SIDT2 MTAP PRKDC C2CD5 HSD17B2 EPM2AIP1 AKR1C3 GPIHBP1 CALCRL OLR1 IRF5
SARM1 HCN3 AQP2 AKT2 ABCA1 ELANE LAMTOR1 HNMT GNG12 SSH1 BTG2 WNT6 PLCG2 GCNT1 NTRK1 HTRA2 CCNA2 RACK1 PDE2A AKR1C1 IL24 ACER2 NDUFS4 PTGS2 CPS1
H2AZ1 MDM2 GPX8 KCNQ1 PPIF SIRT1 FOXA1 TRAF2 LBP JUP LIG1 WNT10B STC1 GHRHR FER EPO CHRNB2 APOBEC1 STX2 GPRC6A CDK4 BGLAP CD180 ZEB1 CSF2
APRT TNFAIP3 NGF ADCYAP1 ACP5 PLK3 CYCS WNT3 BCHE TRPC6 CLK2 TGFB1 MSX2 TNIP3 IL10 KLF10 CALR IHH CLDN4 SIN3A HSD11B2 MTA1 PRDX2 LITAF GPX4
GRIN2B TPM1 GPAM NFE2L2 RHOQ ECT2 PRLH CPB2 DHH AQP9 OGT RYR2 AKIRIN2 OXR1 JUN SSTR2 PLN HADHA DNMT3B SLC5A5 GNG10 SCAMP3 SLC6A3 CHUK DENND4C
HCRTR2 CPEB3 ANGPT2 HNRNPA0 ESR1 MGARP OR51E2 CXCL9 GPLD1 FOXP1 TIMP1 KLF1 NEUROD1 CX3CR1 MGST2 DYNAP PPARA GNG3 COL4A1 AOC1 KLF5 KCNJ8 RPS6KA2 SPON2 DCN
CEBPE MAPK15 NFKBIL1 HTR5A PYCARD NKX2-2 KRT13 ADCY8 PDGFD TP53INP1 OTUD5 PFKFB2 GPX2 EGR3 KLF15 GLP1R SSTR4 UGT3A2 MAPKAPK2 TFAP4 CXCL5 ADAM9 COL6A2 TNFRSF11A ATP4B
EGR1 RAP1B CXCL16 NR2F2 CYP1A2 NSMF TK1 PLAT SPARC EIF2B3 TGFB3 TGFBR3 ADCY9 SLC30A8 CDC73 PHC1 PRKAR1A KLF11 VAMP2 WNT3A OVCA2 BRINP3 FFAR2 DRD1 SNW1
ATP7A GPER1 NFKBIA AVPR1A RNLS MAFA SIPA1 DSG1 CAD PDXP PTGIR ABR CNR2 PCGF2 GBA1 CDK2 ERCC1 ACTC1 CDO1 SRF CFTR ADH7 UCN3 TRIML2 TSC1
SLC26A6 SRC TGFBR2 ATOX1 PLSCR3 SREBF1 AICDA GFPT1 SNCA GDAP2 F2R ENPP1 ITGB1 ERO1A CSF2RA IL13 BCKDHB PTPRN TGFBR1 ELK1 RUVBL2 PRKACA FFAR1 GPX7 HCN4
CD14 TGFB2 EIF2B4 SELL SOCS2 MYOG BRCA1 GNG8 IGF2 GNAO1 PRKAA1 ASCL1 EGLN1 SSTR3 SLC6A1 CCL7 HDAC2 PDGFRA HNF4A MMP2 KCNE1 CXCL12 MAPK14 RARA CSF3
LRRK2 MAP2K7 PTK6 NR1H4 RPS6KA3 BAD PRKN TIRAP COL3A1 GLP2R SLC22A6 WNT8B SLC2A4 OSBPL7 CPEB4 AQP8 TRPC3 GNG13 RORC SCARB1 GNRH1 SLC27A1 GIP BCR SLC26A3
TFF1 MAP2K4 EIF2B5 HOXB13 SESN2 STRA8 RAD51 KMT2E HMGCS1 LAMTOR4 KPNA4 STK25 HCAR1 NPFFR2 NEFL PF4V1 TYMS TNF WNT7A BCL2L1 PTGER3 EIF2B2 SORT1 EIF2B1 RHOB
INSIG2 COL18A1 CMPK2 CRH GRIN2A WNT2 IRAK1 CTNNA1 CYP26A1 RPS6KB1 RAB8B PPARG SERPINA7 HMGB2 S100A8 HSP90B1 GPD1 HBB CRYAB INHBB SLC22A8 EIF4EBP1 SNCG PDGFA SELE
SMYD3 CD27 IL12RB2 GH1 MTUS1 P2RX1 PMVK PPP3CA PTGER2 GSTP1 TRIM24 PTGDR GCH1 LIAS ADCY1 PTGER1 NOD2 LRP8 HP CA9 BID STXBP3 CRY1 TNFRSF1A POR
OXCT1 TXNRD2 FYN ZNF236 SOD2 PRKCB WNT7B FOSL2 IL4 JAK2 GJB2 HCN2 COL16A1 MMP19 MAPK7 TAC1 MMP3 PAX6 GPR55 RARG ADIPOQ TNFSF4 RAMP3 PDGFRB MAP2K6
NR0B2 FOSB GCG ADNP2 P2RX3 TESC SSTR1 ABL1 MT3 TACR3 SLC8A3 GNG7 OXTR GNB2 HDAC5 PDX1 GCK BECN1 PTGER4 BCL2 MAPK8 DGAT2 BDH1 RXRB SOD3
CD38 PTGFR USF1 XBP1 UGT1A1 PKD2 DUSP1 BLK SLC2A5 WNT9B CCN2 HCK APOC3 APLP1 IGFBP5 CXCL11 TLR4 SDF4 CPEB1 SELP GSS APTX GYS2 TXNRD1 STAT5B
IDO1 MAX GLRX2 ADAM17 COMT CCR5 COL5A2 PRKCA ADPRS CYP1A1 IL1B NR1H3 HYAL2 QRFPR TRPA1 ADM AGRP CRP OSER1 WDTC1 LAMTOR3 MAPK9 IL15 SFRP1 CCL3
ADCY4 DSG2 F7 CTSG GNB3 APOA2 AKR1C4 ADA PF4 INHBA ZNF277 CYC1 PFKFB1 P2RX2 CXCL10 CTSV GCKR ARHGEF2 CRHR1 TNFRSF1B DRD5 IGFBP2 PAX4 PON1 DAGLA
SOX9 EDNRA TCF7L2 EGR2 SOX4 GHSR GNG2 ANKRD1 NQO1 ZNF580 CYP26B1 NR4A3 GATA3 GCGR CXCL2 SETX THBS1 STRN3 TRIB3 TNFSF10 MAPKAPK3 SLC18A2 CCDC62 MAS1 GPR22
DDIAS HHEX FFAR3 PCK2 LAMTOR5 SLC29A1 AVP RNF14 RXRA PDE4D CSF2RB ZNF35 CSK RRAGD GGH TRPM2 EN1 CCL20 GNPAT HTR3A ATP1A3 TBXA2R ABAT IL23R SLC1A2
PRDX5 NOTCH1 HDAC9 FOXO1 ATP1A1 OPRM1 SELENOS RAMP2 STK24 TRH PRKAR2A SERPINA1 DEFB1 C5AR1 ARSA NCF2 NKX6-1 NFKBIB KAT2B RAB10 HOXA2 AANAT YY1 CYP24A1 AACS
NRF1 HADH TXN PTK7 UBR1 GNB1 SPP1 KLF2 RETN NOCT AKAP6 MSTN PCK1 ADCY2 CRHBP GOT2 HMOX1 GAS6 GNG5 CMA1 POLB CD36 SLC11A1 YWHAG SH3BP4
PPARGC1A NDOR1 YES1 RRAGB SFTPC NKX3-1 FABP3 PPARGC1B PDGFB EZH2 CCKAR ADH5 DPYSL2 CAPN10 MBP ZC3H12A PDE4B CCL19 WNT11 PRKAR1B NOS2 RAB31 PTCH1 GDAP1 HNF1B
DHFR RORA UMODL1 CPEB2 PPAT HDAC6 PRKACB CASP9 GRIN1 NFKB1 GATM LTA ATP2B4 CCNB1 RAB12 GNRHR DKK1 PIK3C3 CTR9 WNT9A EREG GLUL AQP1 AGXT RXRG
HID1 DRD2 TNC KCNK4 FECH HSF1 FASLG P2RY11 SMAD2 PDCD10 ASNS SRR AVPR1B FBXO32 AXL IPO5 CXCL3 DNMT3A CD86 DMTN MAOB PRKCE RAPGEF2 ZNF703 SORBS1
MPV17 ABL2 CXCL13 FXN ADCY7 PIK3R1 TRIM16 PLA2G5 GNB4 TJP1 PARP1 PTK2B FOSL1 PAF1 ATP5MC2 HYAL1 TFF3 CNP FZD4 TACR1 CNR1 GRIN3A LTK COL6A1 GPX3
BNIP3 STK11 IREB2 TRIM63 MPO BAK1 SOX2 MB CCND1 AIF1 FFAR4 PTEN GNG4 MTHFR CXCL8 PTH KCNMA1 BRINP2 LGALS1 VGF CDKN2D PANX1 CYBA NCOA1 ASS1
P4HB ACVR2B STX4 CREM UPRT ITGA2 INPPL1 CERS1 PARK7 EGR4 GRIK5 PXN RRAGC CCL21 MICB PID1 SST PDE3A HMGCR TREM2 NPTX1 WNT8A SLC34A1 GNAI1 HOXA1
ARG1 OSR1 RPTOR VCAM1 JUND IL6 IL12A ENSA NET1 FABP1 ARNT2 PTGES FGR GPX1 CD9 E2F1 PER1 ALDH1A2 ATP6V0E1 CYP27B1 G6PD RAB8A TLR2 BSG CDKN1A
CITED1 AGTR2 ME1 FZD7 DCPS ASXL1 SIRT2 DUSP10 BMP7 AKR1C2 CTSH CFL1 NLRC3 DAG1 CDKN1B

Link: http://amigo.geneontology.org/amigo/term/GO:1901700
